# ZNF331 (zinc finger protein 331)

Organism: Homo sapiens
Source: ChEA3 tissue library, heart
Content: genes co-expressed with the factor in samples of this tissue

Co-expressed genes (300):
NR4A1, NR4A2, NR4A3, ZG16, BCAS2, DUSP2, EGR2, FOSB, EGR1, RP11-5P18.10, ASTL, ATF3, DNAJB1, RPS15AP16, TRIM74, OTUD1, CD83, CSRNP1, BNIPL, HSPH1, HADHAP1, LINC02572, SLC19A2, SELE, HSP90AA1,
ZFP36, RP11-383F6.1, OTUD7A, AOC2, ZFAND2A, LAG3, PPP1R15A, ACTR3B, PIGA, FOS, ADH7, HSPD1, GCH1, GOLGA8J, HSPA1B, CHMP4BP1, OPHN1, MCL1, DUSP8, FUT1, PELI1, TP53TG5, CH507-42P11.8, RP11-460E7.8, GIPC2,
RP11-631M6.2, PRMT9, ZBTB21, CD180, BEST1, U2AF1, LONRF1, GPR3, KLF4, HSPA1A, CLK1, NKRF, SDC4, SYCP2L, TIPARP, CTD-2521M24.13, SIRT4, CNOT9, DNAJA4, USP36, GZF1, GPBP1, TC2N, ZNF658B, POMZP3,
AC007325.1, ILKAP, ZNF548, DUSP1, RPS6KL1, BHLHE40, MAFF, EREG, SLC6A1, TECRP1, PPIG, CHORDC1, RPL35P6, GTF2H2C_2, CXCL2, ADCYAP1R1, RND1, ETV3, RPL32P1, JUNB, GEM, JUN, POM121L7P, NEK3, BTG2,
DNAJB6, SKIC8, N4BP2L1, YTHDC1, FN3K, NFIL3, SLC5A4, MAT2A, GMCL1, BAG3, RET, RPS20P22, ATL2, CLDND1, C9orf72, AEBP2, LMX1B, CEP95, SAV1, DLL1, TENT5A, HSPE1, PCDHB16, HES4, TAMALIN,
FAHD2CP, MARK2P8, APOLD1, NRARP, DHRS12, RBM17, USP2, CH17-296N19.1, RNF138, RBMX2, SHMT1, TRIB1, NR2C1, TSPYL2, FGFR1, SECISBP2, RPL7P49, RNF152, DNAJB4, ZFAND5, MED22, FOSL2, UBC, RP11-380G5.3, EFCC1,
TLK2, STAG3L4, CA8, C11orf96, FAM43A, GLA, PHF20, VAPA, POTEC, CNTN3, KCNMB2, JUND, NFKBIZ, SH3KBP1, CWC25, AC093838.4, B3GNT5, EDNRB, AC023271.1, SOCS2, RP11-309L24.4, RHOB, RBM27, ZBTB2, PDE8A,
RNF114, DNAJA1, KRT8P41, HYPK, CCDC127, RGS1, LMBR1L, PSMA3, LDHC, MRNIP, RP11-814E24.1, TNRC6A, RBM28, PCDHB4, ZNF251, PPP4R3A, PPP2CA, SIK1, AS3MT, CREB5, CLDN12, PNISR, BIRC3, AC004893.10, PTGS2,
UBE2O, SRSF3, CDCA2, TIGD2, CH25H, USP7, MTRR, CYS1, INPP4A, BEST2, PPP1CC, PRPF38A, GCNT1, CLEC1A, RP11-344N10.4, RP13-15M17.1, SRSF7, RP11-382A20.3, NKTR, TRAPPC2B, SELENOK, UBE2D3, RP11-2H8.4, CAMTA1, KLF10,
CLMN, LARP1B, TMEM35A, ABHD3, GSKIP, SMNDC1, RGS2, PITPNC1, YOD1, GPAT3, CTD-2026D20.3, IGSF10, UBE2D1, TNRC6C, ANP32E, FBXW7, RP11-641C17.2, FOXO3B, SLED1, STOM, TTF1, WDFY2, HSPA9, TMC4, RP11-30B1.1,
EXOSC8, HNRNPA2B1, MICU3, UPF3A, CACYBP, NMD3, TAF4, PTPDC1, PADI4, KLHL15, HNRNPH3, ATMIN, HEYL, THOC1, NTRK2, LTBP4, ACSBG1, LONRF3, WDR20, BCL7A, ICOSLG, SRSF5, POU2AF3, CELF1, EIF3EP2,
BRD7, NRXN3, RNF125, ZNF791, NAA16, SEC24B, PCSK2, SPOCK3, IER5, CMTM8, RBMS1, ZNF619, TM2D3, NLGN4X, RUFY3, PHF10, CFAP263, ATP6V1F, ESF1, SMG1P4, CTBP2, TOPORS, MSL2, ANKRD26, TDG
